Organism: Homo sapiens
Source: DisGeNET, all sources
Class: Disease or Syndrome

Score 0.1 to 0.3 (9):
LDLR, PCSK9, APOB, APOE, CYP27A1, TTPA, LDLRAP1, ABCG5, ABCG8

Score below 0.1, mostly text-mined (6):
ADH1A, CAD, CXCL3, IL6, CXCL8, TYRP1

Disease: Xanthoma tendinosum
UMLS: C0221253
